Organism: Mus musculus
Source: miEAA, miRWalk GO mature

microRNAs (17):
- mmu-let-7b-5p
- mmu-miR-124-3p
- mmu-miR-136-5p
- mmu-miR-149-5p
- mmu-miR-15a-5p
- mmu-miR-17-5p
- mmu-miR-181a-5p
- mmu-miR-223-3p
- mmu-miR-297a-5p
- mmu-miR-30e-5p
- mmu-miR-324-3p
- mmu-miR-340-5p
- mmu-miR-34b-5p
- mmu-miR-362-5p
- mmu-miR-425-5p
- mmu-miR-758-3p
- mmu-miR-9-5p

microRNA set: GO0030176 integral to endoplasmic reticulum membrane
